microRNA set: fibrous ring of heart morphogenesis (GO:1905285)
Species: Homo sapiens
Database: miEAA, GO Annotations indirect mature

microRNAs (108):
hsa-miR-1197 hsa-miR-1237-3p hsa-miR-124-3p hsa-miR-1247-3p hsa-miR-1253 hsa-miR-1264 hsa-miR-1277-5p hsa-miR-1281 hsa-miR-1297 hsa-miR-1304-3p hsa-miR-1343-3p hsa-miR-139-3p hsa-miR-190a-3p hsa-miR-1976 hsa-miR-203a-3p hsa-miR-204-5p hsa-miR-211-5p hsa-miR-223-5p hsa-miR-23a-5p hsa-miR-23b-5p hsa-miR-25-3p hsa-miR-26a-5p hsa-miR-26b-5p hsa-miR-29a-5p hsa-miR-302f
hsa-miR-3140-3p hsa-miR-3153 hsa-miR-3192-3p hsa-miR-32-5p hsa-miR-34a-3p hsa-miR-34c-3p hsa-miR-3616-5p hsa-miR-363-3p hsa-miR-367-3p hsa-miR-3689d hsa-miR-377-5p hsa-miR-3920 hsa-miR-4279 hsa-miR-431-5p hsa-miR-4465 hsa-miR-4485-5p hsa-miR-450b-3p hsa-miR-4521 hsa-miR-455-3p hsa-miR-4695-3p hsa-miR-4713-3p hsa-miR-4722-3p hsa-miR-4755-5p hsa-miR-4762-3p hsa-miR-4772-3p
hsa-miR-499a-3p hsa-miR-499b-3p hsa-miR-5006-3p hsa-miR-5011-5p hsa-miR-510-3p hsa-miR-511-3p hsa-miR-548az-5p hsa-miR-548l hsa-miR-548n hsa-miR-548t-5p hsa-miR-5584-5p hsa-miR-5585-3p hsa-miR-5692a hsa-miR-573 hsa-miR-574-5p hsa-miR-580-3p hsa-miR-6086 hsa-miR-6134 hsa-miR-619-5p hsa-miR-623 hsa-miR-638 hsa-miR-6506-5p hsa-miR-6513-3p hsa-miR-656-3p hsa-miR-660-3p
hsa-miR-6727-3p hsa-miR-6733-5p hsa-miR-6736-3p hsa-miR-6739-5p hsa-miR-6742-3p hsa-miR-6747-3p hsa-miR-6750-5p hsa-miR-6770-5p hsa-miR-6783-3p hsa-miR-6787-3p hsa-miR-6791-3p hsa-miR-6802-3p hsa-miR-6816-3p hsa-miR-6822-5p hsa-miR-6829-3p hsa-miR-6832-3p hsa-miR-6851-5p hsa-miR-6852-5p hsa-miR-6867-5p hsa-miR-6880-5p hsa-miR-6890-3p hsa-miR-765 hsa-miR-766-5p hsa-miR-769-3p hsa-miR-7847-3p
hsa-miR-8055 hsa-miR-8062 hsa-miR-8080 hsa-miR-8485 hsa-miR-885-3p hsa-miR-92a-3p hsa-miR-92b-3p hsa-miR-9500
